Organism: Mus musculus
Source: Alliance of Genome Resources curated wild-type expression
Aspect: anatomical structure

Genes expressed here (7):
- C1qa (complement component 1, q subcomponent, alpha polypeptide): (TS20, RNA in situ)
- Crip2 (cysteine rich protein 2): (TS23, RNA in situ)
- Mpeg1 (macrophage expressed gene 1): (TS20, RNA in situ)
- Myl9 (myosin, light polypeptide 9, regulatory): (TS23, RNA in situ)
- Ndrg2 (N-myc downstream regulated gene 2): (TS23, RNA in situ)
- Pitx2 (paired-like homeodomain transcription factor 2): (TS23, RNA in situ)
- Rtn2 (reticulon 2 (Z-band associated protein)): (TS23, RNA in situ)

Structure: developing vasculature of male genital tubercle
Identifier: EMAPA:31510
Parent terms: part of genital tubercle of male; part of developing vasculature of reproductive system
